# abnormal blood-brain barrier function

Organism: Rattus norvegicus
Source: Rat Genome Database, Mammalian Phenotype annotations

anomaly in the function of the group of barriers and transport systems in the brain capillary endothelium that controls the entrance of substances into the brain extracellular space from the blood

Genes whose perturbation gives this phenotype (3):
- Abcb1a (ATP binding cassette subfamily B member 1A): PMID:22049154
- Abcc2 (ATP binding cassette subfamily C member 2): PMID:12663688
- Crh (corticotropin releasing hormone): PMID:12663088

Identifier: MP:0005167
Synonyms: abnormal BBB function
Parent terms: is a abnormal blood vessel physiology; is a abnormal nervous system physiology
